# ZNF211 (zinc finger protein 211)

Organism: Homo sapiens
Source: ChEA3 tissue library, heart
Content: genes co-expressed with the factor in samples of this tissue

Co-expressed genes (300):
AP000347.2 INTS3 THUMPD3 L3MBTL1 VPS52 WASHC2C AASDHPPT FAM120AOS PEX1 ARMCX4 CSNK2A1 RFX5 OSGEPL1 USP10 CLCN6 MCM3AP IK FBXO25 WARS2 FBXW11 ZNF629 PCGF3 ZNF529 LONP2 ARSD
FAM168A METTL17 DET1 NARS2 CRAMP1 ZNF304 MFSD11 ZNF415 DIS3L GTF2IP20 ZKSCAN7 EXD2 ZNF549 EDRF1 NBPF11 ACBD6 RNF185 ZNF433 ANGEL1 ZSCAN32 FBH1 POMT1 KIAA1191 ZBTB1 RALGPS1
API5 BRMS1L AFG3L1P FHOD3 PHKA2 ZRANB1 ODF2 CFAP44 HNRNPA1L2 DIS3L2 AP4B1 NUMA1 HDHD2 NBPF8 RPL7L1 MAPKBP1 ZNF256 FAM219B RAD50 CCT6A3P TMEM260 ELMO2 ANKFY1 RBM4B STN1
IFT70A ZNF322 UBE2Q2 ZNF154 ZNF22 YAP1 ADCY10P1 DTWD1 ZNF337 UFC1 CFAP20 ZRANB2 TRIM52 FAM13A IFT38 ERCC8 SHQ1 AGAP4 GALNT11 RAB11FIP2 ZNF75D ZC3HC1 ZBTB35 OCIAD1 DHX57
ARHGEF9 NBPF12 EIF4E2 STIM2 TMEM167A MCPH1 COG7 ZSWIM8 ZNF133 SKIC8 WASHC2A EFL1 CLUHP3 PRMT5 MTERF1 RAB28 RAD52 ZNF174 GOLGA6L9 ATOSA PDPK1 NCBP3 TRIM39 PANK1 ELOA
AGAP6 ATXN7L3B CIBAR1 SHLD2 NBPF15 LRRC37A17P INTS12 ZNF140 AP5M1 EIF4ENIF1 ST13 EXOSC10 TBCE JRK PUDP FBXL22 SENP8 GUSB SYNJ2BP ARMCX3 PRKAB1 ZNF404 RRN3P1 SIAH1 SMIM8
TPCN2 RP11-384K6.6 RAP2C TLCD4-RWDD3 NBPF1 MDC1 POLR1E LSM11 ZNF615 CCDC32 KAT6B AGGF1 TMEM63A TTC3P1 AGAP1 GLUD1 SEMA4G DFFB ZNF880 GK MTRF1L CHKA WWOX HDAC3 ILK
PRR4 HEATR3 SETMAR ACVR2A ROCK1 HAUS2 RBM48 RP11-33B1.1 YY1 CTD-2331H12.8 MOSMO SGSM2 CDC14B MRPS31 HEMK2 DYRK2 CREB1 ZNF275 LRRC37BP1 FAM149B1 SLC16A12 AGAP9 HMGN4 NPHP3-ACAD11 DHX29
WDR89 L3MBTL2 ABCB4 RP11-206L10.2 CTD-2554C21.2 ZNF816 KCNN2 CNOT10 OBI1 TIAL1 ACSF3 NSFL1C STX17 USP6NL PRKRA RBFA ANKRD6 USP30 DDX19A CHTOP OSBPL9 FAM53C PARG CSNK1A1 ING5
NSD3 RIMKLB DFFA ZNF23 MTA1 ARK2N MRPS9 ZNF548 TAB3 HAUS4 IMPA1 COX20 SSPN ARIH2 USP3 ARMH4 MRPS6 SLC30A5 BMS1P1 GPATCH2L NAB1 CDC40 CICP14 METTL6 ZNF470
ZNF44 ZSCAN26 TTLL1 MRPS31P5 RPP38 POLR2B BPHL ZNF266 AMZ2 ZNF33A ANKRD18EP DNAAF10 POLR1HASP DYNC1LI2 SAXO2 NMNAT1 GFOD3P HSPA14 AC010980.2 ST7 ERMAP ITFG2 PTPN21 ZFTA MAGI2
PSMD7 ATP6AP1L CDC42EP3 NUTM2D PHF7 BCLAF3 SPTY2D1 ZNF773 PRDM4 PTPRK NUDT9 CERS6 ZNF710 SDHAP1 ZNF664 GOLGA8B RP11-159D12.5 NOP14 ABCD4 IFT70B RRN3 KIF9 C21orf91 MARK1 GTF2IRD2B
